Meles meles: curated Gene Ontology annotations
Source: UniProt-GOA
Evidence codes: ISS sequence or structural similarity

cytoplasm (cellular component, GO:0005737)
- SRY (Sex-determining region Y protein): located in, ISS

mitochondrial inner membrane (cellular component, GO:0005743)
- MT-CYB (Cytochrome b): located in, ISS

nuclear speck (cellular component, GO:0016607)
- SRY: located in, ISS

nucleus (cellular component, GO:0005634)
- SRY: located in, ISS

sarcoplasm (cellular component, GO:0016528)
- MB (Myoglobin): located in, ISS

removal of superoxide radicals (biological process, GO:0019430)
- MB: involved in, ISS

nitrite reductase activity (molecular function, GO:0098809)
- MB: enables, ISS

oxygen carrier activity (molecular function, GO:0005344)
- MB: enables, ISS

peroxidase activity (molecular function, GO:0004601)
- MB: enables, ISS
